# TBP CH12LX MM9

Organism: Mus musculus (genes given as human orthologs)
Source: ChEA3, ENCODE ChIP-seq library
Content: genes bound by the factor in one ENCODE ChIP-seq experiment

Putative targets (1697):
A4GALT, AAMDC, AAMP, AAR2, AARS1, AASDH, ABCB8, ABCC5, ABCF1, ABHD14B, ABL2, ABRACL, ABRAXAS2, ABTB3, ACADSB, ACAP3, ACBD3, ACER3, ACOT7, ACOX1, ACP6, ACSS2, ACTG1, ACTR5, ACYP1,
ADCK2, ADGRE1, ADIPOR1, ADM, ADPRS, ADSL, AFAP1, AFF3, AFG3L1P, AGPS, AHCY, AIMP2, AIRN, AKT2, ALAS1, ALDH1A1, ALDH3A2, ALDH9A1, ALG1, ALG10B, ALG8, ALKBH1, ALKBH5, ALKBH8, AMACR,
AMBRA1, AMER1, AMN1, ANAPC10, ANAPC16, ANAPC5, ANGPTL4, ANKIB1, ANKRA2, ANKRD39, ANP32A, ANP32E, ANTKMT, ANXA4, ANXA5, AP3M1, API5, APOOL, APRT, AQR, ARC, ARHGAP19, ARHGAP45, ARHGDIB, ARID5A,
ARL13B, ARL5C, ARL6IP4, ARMC8, ARMCX4, ARPC3, ARPP19, ARRDC2, ASB1, ASB6, ASCC2, ASNSD1, ATAD2B, ATAD5, ATF4, ATF6B, ATF7, ATG12, ATG16L2, ATG7, ATOX1, ATP2A2, ATP2A3, ATP5F1A, ATP5F1C,
ATP5MF, ATP5PD, ATP6V1F, ATP7A, ATPAF2, ATRAID, ATRIP, ATXN10, ATXN7L3B, AUH, AUP1, AURKAIP1, AURKB, AVIL, B4GALT3, BABAM1, BAG5, BAG6, BAIAP2, BAK1, BARD1, BAX, BAZ2B, BBX, BCAP29,
BCDIN3D, BCL11A, BCL2L11, BCL2L12, BCL2L13, BCLAF1, BDP1, BECN1, BET1, BHLHE40, BID, BIN2, BIN3, BLVRA, BLZF1, BMS1, BNIP1, BOLA1, BOP1, BPHL, BPI, BPNT1, BST2, BTN1A1, BUB1B,
BUB3, BUD31, C1GALT1C1, C1QBP, CABIN1, CACFD1, CAD, CALCRL, CALHM2, CAMSAP1, CAPN7, CARD11, CASD1, CASP8AP2, CASP9, CBX8, CBY1, CCDC137, CCDC167, CCDC40, CCDC43, CCDC51, CCDC57, CCDC69, CCDC71L,
CCDC85B, CCDC93, CCL22, CCNB1, CCNK, CCNO, CCZ1, CD151, CD19, CD22, CD274, CD2BP2, CD320, CD69, CD81, CDAN1, CDC23, CDC25B, CDC40, CDC42SE2, CDC45, CDC5L, CDC7, CDK10, CDK2,
CDK5RAP3, CDKL4, CDKL5, CDKN2AIP, CDKN2C, CDNF, CDPF1, CEBPB, CENPT, CERS4, CERS5, CFAP20, CFAP36, CHAF1A, CHCHD2, CHCHD7, CHD6, CHEK2, CHID1, CHM, CHMP1B, CHMP5, CHPF, CHRAC1, CHURC1,
CIAO1, CINP, CISD3, CITED2, CITED4, CKS1B, CLCN7, CLDN12, CLK1, CLPB, CLSPN, CLYBL, CMC1, CMTM3, CMTM6, CNEP1R1, CNNM2, CNOT10, CNR2, COA3, COA8, COG6, COG8, COMMD4, COMMD8,
COMMD9, COPA, COPS7A, COPS7B, COPS8, COQ8B, COTL1, COX14, COX15, COX5B, COX6B1, COX6C, COX7A2L, COX7C, CPM, CPNE1, CPNE3, CPOX, CPT2, CRIM1, CRIPT, CRKL, CRY2, CSDE1, CSF1,
CSGALNACT2, CSN3, CSNK1D, CSNK1G3, CSNK2B, CSRP2, CST3, CSTB, CTLA4, CTNNB1, CTNNBL1, CTSA, CTU1, CUTC, CWC15, CWC25, CWF19L2, CYBB, CYC1, CYP20A1, CYP51A1, CYRIA, CYTH4, DAD1, DANCR,
DBNL, DBR1, DCAF11, DCAF8, DCK, DCP1A, DCP2, DCTN5, DDIT4L, DDOST, DDX11, DDX17, DDX27, DDX47, DDX50, DDX51, DDX52, DDX54, DDX55, DDX60, DEDD, DEGS1, DENND10, DENND4A, DGKE,
DHCR24, DHDH, DHFR, DHRS1, DHRS9, DHX16, DHX30, DHX35, DHX37, DHX58, DHX9, DIABLO, DIDO1, DLEU2, DMAC2, DNAAF10, DNAJA4, DNAJB2, DNAJC1, DNAJC11, DNAJC18, DNAJC30, DNASE1L1, DNPH1, DPCD,
DPH2, DPH7, DPM2, DPP3, DPP8, DRC10, DRG1, DROSHA, DSN1, DTD2, DTX2, DUSP10, DUSP16, DYNC1H1, DYNLL1, DZIP3, E2F5, E2F6, EAF1, EBI3, ECHDC3, EDC3, EDC4, EEF1D, EEIG1,
EFHD2, EFTUD2, EGR1, EHD3, EIF1B, EIF2AK1, EIF2B3, EIF2B4, EIF2S1, EIF2S2, EIF3I, EIF4A1, EIF4A3, EIF5, EIF5A, EIF6, ELMOD2, ELP1, ELP2, ELP4, ELP6, EMC10, EMC3, EMC6, EMC8,
ENDOG, ENGASE, ENO4, ENTPD6, ENTPD7, EP300, EPHA4, EPHX1, ERCC4, ERCC5, ERCC6L, ERCC8, ERRFI1, ESD, ESS2, ETFA, ETFRF1, ETV3, EXO5, EXOC3L1, EXOC5, EXOC8, EXOG, EXOSC1, EXOSC2,
EXOSC6, EXOSC9, EXT1, EZR, FAABTP, FAF1, FAF2, FAM107B, FAM111A, FAM117B, FAM120B, FAM133B, FAM185A, FAM193A, FAM199X, FAM219A, FAM219B, FAM229B, FAM43A, FANCD2, FANCI, FAR1, FARSA, FASTK, FASTKD4,
FBL, FBXL18, FBXL20, FBXO22, FBXO34, FBXO38, FBXW10, FBXW5, FBXW8, FCRL1, FGD2, FGFBP3, FGFR1OP2, FGGY, FGL2, FHL3, FIBP, FIP1L1, FIZ1, FKBPL, FLAD1, FLI1, FMO5, FNDC3A, FNTA,
FOS, FOSB, FOXO1, FOXO3, FOXO4, FOXRED1, FPGS, FRA10AC1, FRG1, FTO, FUCA2, FXR1, G2E3, G6PC3, GABARAP, GABARAPL1, GALK1, GALK2, GALNT4, GAPT, GARIN5A, GART, GATAD1, GBA1, GBF1,
GBP2, GBP5, GCAT, GCDH, GCH1, GDE1, GDPD1, GEMIN7, GET1, GET4, GGACT, GGTA1P, GHDC, GHITM, GID4, GIMAP6, GLRX, GMFB, GMNN, GMPPB, GMPS, GNAI2, GNL2, GNPDA2, GNPTG,
GOLGA3, GOLGA5, GPAA1, GPANK1, GPATCH2, GPBP1, GPKOW, GPR132, GPR19, GPSM3, GPX4, GRAP, GRHPR, GRPEL2, GSDMD, GSTO1, GSTP1, GTF2A1, GTF2E1, GTF2H3, GTF3C3, GTSE1, H1-1, H1-2, H1-3,
H1-4, H1-5, H2AC25, H2AC4, H2AC8, H2AJ, H2BC3, H2BC6, H3-3B, H3C10, H3C11, H3C2, H3C3, H3C4, H4C1, H4C11, H4C12, H4C14, H4C16, H4C2, H4C4, H4C6, H4C9, HAGHL, HAUS2,
HAUS4, HAUS5, HBP1, HCFC1R1, HDAC2, HELB, HELZ, HELZ2, HEMK1, HGH1, HIC2, HIF1A, HIF1AN, HIGD1A, HIGD2A, HINT3, HIRA, HM13, HMGA1, HMGCL, HMGN2, HMGXB4, HMMR, HMOX2, HNRNPA1,
HOXA1, HPDL, HPRT1, HPS6, HSD17B10, HSD17B8, HSDL2, HSPA5, HSPE1, HTRA2, HTT, HYI, HYLS1, HYPK, IARS1, ICE2, ID1, ID2, ID3, IDH1, IDH3B, IDH3G, IER5L, IFI27L1, IFT172,
IFT80, IGBP1, IGHMBP2, IK, IKBKG, IL10RA, IL10RB, IL17RA, IL1RAP, IL2RB, IL4I1, IL6, IMP3, IMPACT, INCA1, ING5, INIP, INKA2, INPP5D, INSR, INTS1, INTS10, INTS12, INTS13, INTS4,
INTS5, INTS6L, INTS9, IP6K3, IPO9, IQCE, IRAK1, IRF1, IRF2BPL, IRF3, IRF8, IRGM, IRGQ, IST1, ISYNA1, ITCH, ITGA3, ITGB3BP, ITM2C, ITPA, JAGN1, JAK1, JAK3, JMJD4, JMJD8,
JPT2, JUNB, JUP, KATNAL2, KCNAB2, KCNK5, KCNQ1OT1, KCTD5, KDM2A, KDM4D, KDM5B, KDM5D, KIDINS220, KIF2C, KIF5B, KLF10, KLF4, KLHL11, KLHL18, KLHL24, KLHL27, KLHL6, KLHL9, KLRD1, KMO,
KNL1, KPNA6, KPNB1, KRIT1, KRR1, KYAT1, LAMP2, LAP3, LARP4B, LARS1, LARS2, LASP1, LAX1, LENG8, LGALS9, LIAS, LIN9, LIPG, LLGL1, LLPH, LMAN2, LMF1, LMNA, LMO7, LNX2,
LPIN1, LPXN, LRIG2, LRPAP1, LRRC40, LRRC58, LRTOMT, LSM14B, LSM2, LSM3, LSM5, LSM7, LSS, LTA, LUC7L, LXN, LY6D, LY9, LY96, LYAR, LYN, LYRM2, MACROH2A1, MAD2L1BP, MAFB,
MAFK, MAGEB3, MAGED1, MAGOH, MALAT1, MAN1B1, MAPKAPK3, MARCHF2, MARCHF3, MARCKSL1, MARF1, MAVS, MAX, MBD1, MBIP, MBTPS1, MCM2, MCM3AP, MCOLN2, MCPH1, MDFIC, MDH1, MDM4, MED18, MED27,
MED28, MED7, MED8, MESD, METTL25B, METTL4, METTL8, MFNG, MFSD2A, MGAT5, MICAL1, MICOS10, MICU1, MIDN, MIF, MIIP, MINDY3, MIPEP, MIR148A, MIR425, MIR718, MIS18A, MITD1, MKRN3, MLST8,
MMAB, MMADHC, MMP17, MMUT, MNAT1, MOCS1, MOCS2, MON2, MORC3, MPHOSPH8, MREG, MRFAP1, MRM1, MRPL14, MRPL15, MRPL16, MRPL18, MRPL21, MRPL22, MRPL27, MRPL28, MRPL36, MRPL37, MRPL38, MRPL4,
MRPL40, MRPL44, MRPL45, MRPL49, MRPL50, MRPL53, MRPL54, MRPL57, MRPL58, MRPS10, MRPS14, MRPS15, MRPS17, MRPS18A, MRPS18C, MRPS22, MRPS28, MRPS30, MRPS31, MRPS33, MRPS6, MST1, MT1A, MTA2, MTCH1,
MTCP1, MTERF4, MTF2, MTFP1, MTFR1L, MTFR2, MTG2, MTIF2, MTMR9, MTO1, MTPN, MTR, MTRR, MUTYH, MX1, MX2, MXRA8, MYB, MYBL2, MYLIP, MYO19, MYO1E, MYO1F, MYO5A, N4BP2L1,
NAA15, NAA25, NAA38, NAAA, NAE1, NAGPA, NAP1L1, NAP1L2, NARS2, NAT2, NAT9, NAXD, NAXE, NCBP2, NCEH1, NCF1, NCKAP1L, NDFIP2, NDRG1, NDRG4, NDST2, NDUFA1, NDUFA10, NDUFA12, NDUFA3,
NDUFA6, NDUFA8, NDUFAB1, NDUFAF1, NDUFAF2, NDUFB10, NDUFB2, NDUFB3, NDUFB8, NDUFB9, NDUFC1, NDUFC2, NDUFS2, NDUFS4, NECAP1, NECAP2, NEDD1, NEDD9, NELFCD, NEU1, NEU3, NFATC1, NFATC2, NFKBIA, NFKBIB,
NFX1, NGLY1, NGRN, NHP2, NICN1, NID2, NIP7, NIPBL, NIPSNAP3B, NIT1, NIT2, NKIRAS1, NLE1, NLRC4, NME6, NMI, NMNAT1, NMRK1, NOA1, NOC3L, NOL11, NOM1, NOP10, NOP58, NOP9,
NPHP4, NPPC, NRARP, NSDHL, NSFL1C, NSL1, NSMCE3, NSRP1, NT5C3B, NTHL1, NTMT1, NUDCD3, NUDT13, NUDT16L1, NUDT21, NUDT6, NUDT7, NUFIP1, NUP133, NUP155, NUP43, NUP62, NUPR1, NXT2, OGG1,
OLFM4, OPA1, ORAI3, ORC2, ORMDL1, OSBPL7, OSGEPL1, OST4, OTUD6B, OTUD7B, OVCA2, OXA1L, OXCT1, OXLD1, P2RX1, PADI3, PAICS, PANK3, PANK4, PAOX, PAPOLG, PARD6A, PARG, PARK7, PARN,
PARP1, PARS2, PBDC1, PBK, PBXIP1, PCDHB16, PCGF1, PCGF2, PCMTD2, PCNA, PCNT, PCYT1A, PCYT2, PDCD11, PDCD5, PDCD7, PDCL, PDLIM7, PDP2, PDRG1, PDSS2, PDXK, PDZD11, PEPD, PET100,
PEX14, PEX3, PEX6, PFAS, PFDN1, PFDN2, PGAM5, PGGHG, PGM2, PGRMC1, PHC3, PHF8, PHPT1, PHTF1, PHYH, PHYKPL, PI4KB, PIDD1, PIF1, PIGL, PIGQ, PIGW, PIH1D1, PIK3C2A, PIK3CG,
PIM3, PISD, PITHD1, PITPNC1, PKD1, PKD2L2, PLAC8, PLAGL2, PLAU, PLCB2, PLEKHA4, PLEKHB2, PLEKHM3, PLEKHO2, PLIN2, PLK2, PLOD1, PLOD3, PLRG1, PMPCB, PMS1, PNPLA2, PNPLA3, PNPO, PNPT1,
PNRC1, POLA2, POLE4, POLG2, POLH, POLK, POLN, POLR1B, POLR1C, POLR1E, POLR1H, POLR2D, POLR2G, POLR2I, POLR2J, POLR2M, POLR3A, POLR3C, POLR3H, POLR3K, POLRMT, POP7, POU2AF1, POU2F1, POU2F2,
POU4F1, PPAN, PPCDC, PPDPF, PPFIBP2, PPHLN1, PPIE, PPIL4, PPOX, PPP1R15A, PPP1R16B, PPP1R2, PPP4R3A, PPRC1, PPWD1, PQBP1, PRADC1, PRDX1, PRDX3, PREB, PRELID1, PRIM2, PRIMPOL, PRKAB1, PRKCA,
PRMT7, PRODH, PROX2, PRPF18, PRPF38A, PRPF6, PRPS1, PRPSAP2, PRRC2C, PSAP, PSAT1, PSD4, PSENEN, PSMA3, PSMB6, PSMB7, PSMB9, PSMD10, PSMD3, PSMD4, PSMD7, PSMD8, PSMD9, PSME3IP1, PSMG2,
PSTPIP1, PTCD3, PTGES2, PTPA, PTPN18, PTPN2, PTPN9, PTPRA, PTRH1, PUF60, PUS3, PUSL1, PYCR1, PYCR2, QSOX1, R3HCC1, R3HCC1L, RAB11FIP1, RAB23, RAB24, RAB2B, RAB33B, RAB43, RABAC1, RABGAP1,
RABGGTA, RABIF, RAD50, RAD51C, RAD51D, RAD52, RAD54L, RAD9A, RALBP1, RALGAPA1, RANBP10, RASL11B, RASSF7, RAVER1, RB1CC1, RBL1, RBM10, RBM12, RBM14, RBM19, RBM25, RBM3, RBM34, RBM38, RBM6,
RBM8A, RDH11, RECQL4, RELT, RETSAT, RFC2, RGP1, RGS1, RGS19, RGS4, RHEBL1, RHOA, RHOT1, RHOV, RICTOR, RINT1, RIOK1, RIOK2, RMDN3, RMI2, RMRP, RNASEH2C, RNASEK, RNF123, RNF138,
RNF141, RNF170, RNF214, RNF25, RNF41, RNFT1, RNFT2, RNPC3, RNU12, RPA3, RPAIN, RPAP1, RPAP2, RPL10, RPL14, RPL17, RPL19, RPL23, RPL26, RPL30, RPL36, RPL36A, RPL37, RPL37A, RPL38,
RPL39, RPL4, RPL6, RPL7, RPP25L, RPP38, RPPH1, RPS15, RPS15A, RPS2, RPS21, RPS27, RPUSD2, RPUSD3, RPUSD4, RRAGA, RRAS2, RRM1, RRP36, RRP7A, RSL1D1, RTCA, RTN4, RUNX3, RWDD4,
S100A11, SAC3D1, SAMD9L, SAP30BP, SARNP, SARS2, SAT1, SBDS, SBNO2, SCAF4, SCAND1, SCARNA2, SCLY, SCNM1, SCO2, SDAD1, SDHA, SDHB, SDHC, SDHD, SDR39U1, SEC13, SEC22A, SEC22B, SEC23IP,
SEC24A, SELENOK, SELENOS, SEMA3G, SENP3, SENP5, SENP8, SEPHS2, SERAC1, SERHL, SERINC1, SERPINE1, SERPINI1, SESN1, SETD4, SFR1, SGO1, SH3BGRL3, SH3TC1, SHARPIN, SHCBP1, SHKBP1, SHLD2, SHMT1, SIKE1,
SIL1, SIMC1, SIN3B, SIRAL1, SIRT1, SIRT4, SIX1, SKA3, SKIC8, SLAIN1, SLBP, SLC10A3, SLC12A2, SLC19A3, SLC25A10, SLC25A20, SLC25A33, SLC25A37, SLC25A44, SLC25A46, SLC25A53, SLC29A3, SLC2A1, SLC2A6, SLC30A1,
SLC35A3, SLC35D4, SLC35F6, SLC35H1, SLC38A2, SLC38A6, SLC38A9, SLC39A1, SLC39A7, SLC39A9, SLC43A3, SLC5A3, SLC66A1, SLC6A6, SLC71A1, SLC9A1, SLC9B2, SLF2, SLIRP, SLTM, SMARCAL1, SMARCD2, SMARCE1, SMG8, SMIM7,
SMIM8, SMPD1, SMPD4, SMU1, SMYD5, SNAI2, SNAP23, SNAPC4, SNAPIN, SNHG3, SNHG9, SNRK, SNRNP25, SNRNP27, SNRNP35, SNRPA1, SNRPB, SNRPD3, SNRPE, SNU13, SNUPN, SNX1, SNX3, SNX32, SOCS1,
SOD2, SOWAHC, SP2, SPATA17, SPATA2L, SPCS2, SPDL1, SPG11, SPIN4, SPOPL, SPRYD4, SPRYD7, SPTY2D1, SRA1, SREK1IP1, SRGN, SRP68, SRPK3, SRPRB, SRSF11, SRSF5, SSBP1, SSBP4, SSNA1, SSU72,
ST6GALNAC4, STAG2, STAMBP, STAMBPL1, STARD8, STK17B, STOM, STOML1, STRADA, STRIP2, SUGP1, SUMF1, SUMO1, SUN2, SURF2, SUV39H2, SWI5, SYNGR2, SYNJ2BP, SYS1, TAF1C, TAF2, TAF3, TAF6L, TAF7,
TAF8, TALDO1, TAP2, TARDBP, TATDN1, TAX1BP3, TBC1D16, TBC1D22B, TBC1D25, TBC1D7, TBC1D8B, TBCD, TBPL1, TCAM1P, TCEAL9, TCEANC2, TCF12, TDRD3, TEFM, TEP1, TERC, TESPA1, TFB2M, TFCP2L1, TFE3,
TFPT, TGDS, THADA, THEM4, THEMIS2, THOC2, THOC5, THOP1, THRAP3, THUMPD1, THYN1, TIAM2, TICRR, TIMM10B, TIMM21, TIMM23, TIMM44, TINF2, TLN1, TLNRD1, TLR9, TMBIM6, TMED3, TMED4, TMED5,
TMED9, TMEM106B, TMEM126A, TMEM134, TMEM14C, TMEM158, TMEM165, TMEM175, TMEM179B, TMEM18, TMEM191C, TMEM192, TMEM198, TMEM208, TMEM219, TMEM223, TMEM234, TMEM242, TMEM256, TMEM33, TMEM60, TMEM68, TMEM71, TMEM86A, TMOD3,
TMSB15A, TNF, TNFAIP6, TNFRSF12A, TNFRSF8, TNFSF14, TNFSF15, TNIP1, TOB2, TOMM20, TOMM34, TOMM5, TONSL, TOP1, TOPBP1, TOR1A, TOR1B, TPCN2, TPGS1, TPMT, TPRA1, TRAF3IP3, TRAFD1, TRAK2, TRAM1,
TRAP1, TRAPPC12, TRAPPC4, TRAPPC9, TRDMT1, TRIB1, TRIM11, TRIM21, TRIM32, TRIM33, TRIM56, TRIP11, TRIP4, TRIT1, TRMT10B, TRMT6, TRMT61A, TRMU, TSC2, TSEN2, TSEN34, TSLIG3A, TSPAN31, TSR1, TSR2,
TSR3, TSTD2, TTC33, TTC39C, TTC5, TTC7A, TTF2, TTLL12, TTLL13, TUBB2A, TUBB3, TUBD1, TUBG1, TUBG2, TUBGCP3, TUBGCP6, TVP23B, TWNK, TXLNA, TXNDC17, TXNIP, TXNL4A, TXNRD2, TYW3, U2AF2,
UBE2E1, UBE2Q2, UBE2T, UBE2V2, UBE4A, UBIAD1, UBOX5, UBXN11, UBXN4, UBXN8, UCHL5, UCK1, UHMK1, UNC50, UQCC2, UQCC5, UQCR10, UQCR11, UQCRC1, UROD, USP19, USP21, USP24, USP44, UTP25,
VASN, VEGFA, VGF, VIPAS39, VPREB3, VPS11, VPS33A, VPS33B, VPS37A, VPS39, VPS45, VPS4A, VPS50, VPS52, VPS53, VRK2, VWA5A, WAS, WASF2, WASHC3, WBP1, WDR18, WDR24, WDR27, WDR36,
WDR44, WDR45B, WDR53, WDR55, WDR73, WDR74, WDR77, WDR82, WSB1, WWTR1, XAF1, XBP1, XPO4, YEATS4, YIF1A, YOD1, YRDC, YTHDC2, YTHDF2, ZBP1, ZBTB21, ZBTB3, ZBTB45, ZC3H10, ZC3H4,
ZCCHC10, ZCCHC17, ZCRB1, ZDHHC24, ZFAND1, ZFP14, ZFP36L2, ZFP62, ZFP69, ZFYVE19, ZMIZ1, ZMPSTE24, ZMYM1, ZNF292, ZNG1A, ZNHIT2, ZNHIT6, ZRSR2, ZSCAN12, ZSCAN26, ZSCAN29, ZUP1
